Compounds and their targets, DrugCentral
Organism: Hepatitis C virus genotype 2a (isolate JFH-1)

vaniprevir: Genome polyprotein (Q99IB8; inhibitor; mechanism of action; pKi 9.046; polyprotein)
velpatasvir: Genome polyprotein (Q99IB8; inhibitor; mechanism of action; pEC50 10.979; polyprotein)
